Gene set: RNA polymerase II activity
Species: Homo sapiens
Database: Harmonizome dataset GO Molecular Function Annotations 2023
Description: Catalysis of the reaction: nucleoside triphosphate + RNA(n) = diphosphate + RNA(n+1). Utilizes a DNA template that contains an RNA polymerase II specific promoter to direct initiation and catalyses DNA-template-directed extension of the 3'-end of an RNA strand by one nucleotide at a time. Can initiate a chain 'de novo'. (Gene Ontology, GO_0001055)
Link: http://amigo.geneontology.org/amigo/term/GO:0001055
Set type: molecular function
Association: gene-molecular function associations from curated gene annotations
Measurement: association by literature curation

Genes (11):
- POLR2A (RNA polymerase II subunit A)
- POLR2B (RNA polymerase II subunit B)
- POLR2C (RNA polymerase II subunit C)
- POLR2E (RNA polymerase II, I and III subunit E)
- POLR2F (RNA polymerase II, I and III subunit F)
- POLR2H (RNA polymerase II, I and III subunit H)
- POLR2J (RNA polymerase II subunit J)
- POLR2J2 (RNA polymerase II subunit J2)
- POLR2J3 (RNA polymerase II subunit J3)
- POLR2K (RNA polymerase II, I and III subunit K)
- POLR2L (RNA polymerase II, I and III subunit L)
